# rRNA small subunit aminocarboxypropyltransferase activity

Organism: Xenopus tropicalis
Source: Gene Ontology annotations
Aspect: molecular function
Evidence codes: IEA electronic annotation

Catalysis of the reaction: N1-methylpseudouridine in small subunit rRNA + S-adenosyl-L-methionine = H+ + N1-methyl-N3-[(3S)-3-amino-3-carboxypropyl]pseudouridine in small subunit rRNA + S-methyl-5'-thioadenosine.

Genes annotated directly (1):
- tsr3 (TSR3, 20S rRNA accumulation, homolog (S. cerevisiae)): enables, IEA

Identifier: GO:0106388
Parent terms: is a transferase activity, transferring alkyl or aryl (other than methyl) groups; is a catalytic activity, acting on a rRNA
